protein serine/threonine phosphatase activity
Homo sapiens, miEAA, miRPathDB GO Molecular function mature

microRNAs (6):
- hsa-miR-548as-3p
- hsa-miR-103a-3p
- hsa-miR-99a-5p
- hsa-miR-15b-5p
- hsa-miR-3148
- hsa-miR-125b-5p
